regulation of mRNA stability involved in response to stress
Canis lupus familiaris, Gene Ontology annotations

Any process that modulates the propensity of mRNA molecules to degradation that is part of a change in state or activity of a cell as a result of an exogenous disturbance.

Identifier: GO:0010610
Parent terms: is a regulation of mRNA stability; part of cellular response to stress
Aspect: biological process
Evidence codes: IEA electronic annotation

Genes annotated directly (1):
- IGF2BP1 (insulin like growth factor 2 mRNA binding protein 1): involved in, IEA
